Gene set: PMC10170458-41586 2023 6003 MOESM15 ESM.xlsx-down-Gene Names
Species: Homo sapiens
Database: Enrichr library Rummagene signatures
Study: PMC10170458
Set type: gene sets mined from supplementary tables of open-access papers
Resource: https://rummagene.com/

Labelled down (1234):
DECR1, NDUFV1, SDC1, ACBD4, PTDSS1, ACSL1, GCK, PYGL, GLDC, CTSF, SRSF5, IDH1, PTRHD1, ACY1, PRKAA1, PAPSS2, GBE1, HPGD, IYD, RETSAT, CFB, ALDH4A1, RBP4, TCEA3, PSMD9,
PDAP1, RRBP1, ARPP19, UBE2L5, DPYS, PRPSAP1, PZP, NOS1AP, SAT2, AHCY, MTX1, PCBD1, EBP, ABCC2, F9, PIK3AP1, SRCIN1, ACSM5, SLC9B2, BOK, ACAA1, FGD4, PTGES3, DHRS4L2, PCCA,
UBQLN1, AKAP12, SF3B5, PCYT2, CYP1A1, HSD17B4, RPS15, MTTP, LRRC47, HP, FCSK, BID, PAH, SLC6A12, MEMO1, MATR3, TFR2, EIF4EBP1, AGXT2, HCLS1, UGT1A10, LYRM7, MST1L, HSD17B2, HCCS,
AMDHD1, SULT1A4, NUDT9, MCFD2, ATAD3B, ATAD3C, CLYBL, AK4P3, CTCF, PHKB, ACSL5, RDH16, PPFIBP2, AVEN, NUCB2, PSAT1, SH2D4A, HSD17B6, SEC16A, BCLAF1, PDIA4, MAVS, TPMT, PLEKHA1, RDH10,
STARD10, SRSF9, ACSM3, SLC26A1, MIEN1, PPP1R3B, MPDZ, CEACAM1, AMN, SULT1A3, CA14, SLC7A2, SOWAHC, AK4, C4A, HAO1, CYP27A1, GALK2, CYP4F3, FH, CRTC1, APOA2, UGT2B10, NAGS, PRODH2,
OTULIN, HACL1, CMBL, CAT, SH3BGRL2, ALDH7A1, ZNRF2, ADI1, KLC4, ACO1, LANCL2, CBS, HEBP2, POLR2D, OTUD7B, SYNRG, CA5A, CMPK1, TIMM13, CFHR2, MSRB2, A1BG, RDH5, ETNK2, CHMP2B,
TUBA1A, ZNF326, CYC1, PYM1, ZCCHC8, HMGB1, SCARB1, PALMD, AGPAT2, EIF5, HBA2, CYP4V2, ATP11C, PMM1, TPT1P8, DAO, CYP4A22, MRPS18B, TCF25, UGT1A8, RHPN2P1, SLC27A5, ASPDH, DFFA, LYRM1,
MCRIP2, VAPB, ALDH1B1, OGDH, GCSH, SLC22A1, TPD52L1, NSDHL, ACTA2, SDF2L1, BBOX1, DNAJC21, SFXN1, PCCB, UGT1A3, KYNU, SEPHS2, TJP2, CTAGE1, FYCO1, PPCDC, HSD11B1, ALAS1, ARFGAP2, MT1X,
SAP18, GRAMD4, BCL2L13, MRPL44, ETFRF1, DIAPH1, ACAD11, MRPL41, SLC39A14, TDO2, SQLE, GPLD1, CTTN, NMT1, NNT, OPA1, AGL, SPP2, CYP2J2, DBI, WASHC2A, GYS2, ACSM2B, DNAJB1, ELOC,
FMO3, SORBS2, ADH1B, ASPG, HACD3, LDHD, AASS, CYP2B6, CFD, SLC25A42, PPP1R11, CDC42EP1, GNMT, GFM1, F12, UQCRB, TRIR, ITPR2, SDHA, FASN, HSBP1, YIPF5, GSTA1, CYP39A1, FARP2,
IGFALS, HMGN1, PSG3, PDIA6, ALDH9A1, GAS2, POFUT1, PDSS2, PRDX5, PELO, CNPY2, CTAGE6, SLC25A16, RGN, PC, BASP1, CAMSAP3, UGT1A4, ITPRID2, ARG1, ECHS1, NAPRT, VPS26B, ACAA2, FGGY,
ERLIN2, SORD, ACOT13, COBL, SH3D19, CXCL12, ACOX1, AARS1, COQ3, NDUFA10, HSD17B7, MYO1B, SON, MECR, RPL36A, MSMO1, FMO5, SEC23IP, UGT1A9, PON2, ARMC10, CD2AP, PCYOX1, PPP5C, NENF,
PON1, DMAC2L, DHCR24, NDUFB1, CPT2, PRXL2A, SRA1, RWDD1, GSTZ1, CHN2, PSG6, SDHAF4, CYP8B1, UGP2, UGT2B28, PHLDB2, VKORC1, WWP1, DCAF11, RTN4IP1, CYP2C19, PTGR3, CLRN3, MYCBP, SLC30A1,
MARS2, FUOM, ACTR1B, FMO4, TAT, TTR, SCRN2, DBT, IVD, GLUD2, ABHD10, MT-ATP8, TTC36, UQCRH, BANF1, PDXDC1, HSPD1, AKT1S1, ADH1C, MAOA, SSR4, GSTA2, ALDH1A1, BCHE, KGD4,
TTPA, TIMM10, CRYM, NPLOC4, HADHB, ACADS, PON3, VIPAS39, SAR1B, MMACHC, KMO, RHPN2, CA2, THNSL1, BOLA1, TST, NIT1, SUCLG2, HINT1, ASL, GPRC5C, C9, MOCS2, LPIN2, CRIP2,
PPP1R12C, EIF1AY, PSMB5, BSDC1, GAMT, RNF7, CCDC12, RBM25, SELENOP, CYP2C9, SLCO1B3, VSNL1, SLC25A22, KCTD21, CNBP, LSS, GCAT, GLUL, NOLC1, DDAH1, BCCIP, ABAT, MT2A, GC, SLC22A9,
INSR, DNAJB4, ZBTB20, OTC, CYP2C18, TMEM63B, AKR1D1, DAZAP1, PGPEP1, MAGI1, DMGDH, CHAMP1, CFHR1, SFXN5, HPN, OPLAH, AKR1C1, ACTN2, ETNPPL, BAIAP2, NIPSNAP1, PHGDH, LAMTOR5, OCIAD2, HOOK1,
MACROD1, CDC42EP4, CYP2A6, BAAT, DHCR7, ATXN2, LIMA1, ORM1, MGST1, TFPI, GLUD1, AHCTF1, LONP1, SDHAF2, RARRES2, AMT, HSD17B8, RANBP1, GNG11, GPHN, MLYCD, TUBA4A, MST1, LAD1, ZC3H4,
FBH1, DNAJC1, TMED2, PDIA5, TTC33, MME, CMC2, CSRP1, ASS1, EPS8L2, TFB2M, MMAB, MLIP, ENO3, IRS1, GPX2, CGN, AIFM1, HMGCL, TXN2, UBFD1, NDRG2, PEX6, DDX24, CHCHD4,
ABLIM1, SHC1, CES3, COX5A, NAP1L1, QDPR, DHRS4, LAMTOR1, PIN4, ARHGEF10L, HSD17B10, UAP1, MMUT, ACSS2, BCAS3, PTGR1, MARCKS, NUMB, NUDT6, SERPINA11, CYP2A13, CBR4, AKR7A2, GCLM, TMSB4X,
HAGH, SHMT1, MTFR1L, CES2, SDHB, MTMR10, SLC27A4, UQCRHL, DNAJA3, VWA8, HDLBP, PEX19, PSG8, CDKN1B, SLC30A10, APOC3, RPL36AL, ESPN, STX17, LIMD1, FAH, ALDH8A1, APOM, SHMT2, JPT1,
PPA2, ERF, REEP5, RIDA, MASP2, PLEKHA6, AMBP, ARMC1, CENPV, EIF2D, TMED10, SAFB, NDUFA5, CYP2A7, MBD1, GRB14, YLPM1, HINT2, RBSN, TDRKH, ABLIM3, AGXT, CIAO1, AK3, DHRS4L1,
COX6A1, SUGCT, MPST, CRADD, COASY, HSPA9, HMGCS1, VTN, MCCC1, FBXW5, XYLB, ZFYVE19, CPS1, LRRFIP1, METAP2, COX17, ACACA, SNCG, RPS17, C4B_2, FECH, FIP1L1, GSTA3, CARHSP1, IL6ST,
UGT2B11, H6PD, CCS, HPD, GJB1, PKP2, LHPP, IBA57, STIM1, ESD, PAWR, PNPO, HRG, CROT, F7, BCAS2, ENSA, HIBCH, NDUFB8, RHBDD1, HOGA1, UBA5, GALNS, NOMO2, MVD,
HSCB, APOA1, TSC22D1, FMR1, ERLIN1, ACAT1, DCAF8, TANK, PALM2AKAP2, UGT2B15, PAIP1, ELOA, PCK1, TIPE1, MGLL, PKP4, PDLIM5, JAGN1, HIBADH, MCEE, PANK1, RMND5A, PGAM4, SLC13A5, GNB4,
PSG4, OCLN, CTAGE4, NMT2, MTHFD1, HNRNPM, TGOLN2, USP30, AHNAK, OCIAD1, BPHL, TOM1L1, TNS2, GCHFR, NUDCD2, NUDT15, A1CF, SLC25A4, PRORP, ACADL, EGFR, ADHFE1, AKAP1, THNSL2, RHOT1,
PGRMC1, INHBC, UGT2B4, SREK1, ZNF638, NUDT5, SART1, PSMF1, ADSS1, NUFIP2, EXOC3L4, PTPRF, GLOD4, PRPS1, CTNNA2, ATOX1, MYL6, GALT, ACAT2, CXADR, MLX, HGD, HNMT, SDS, EHHADH,
GLB1, CEACAM7, SEC24B, CYB5A, ADH4, ISOC2, PHC3, MPHOSPH6, MTM1, CDC26, TOM1, APOC1, SELENBP1, IRS2, HMGCS2, KIF13B, CTAGE9, ZFYVE1, PBLD, DNAJC12, SYAP1, GLOD5, C6, PEX14, EIF4E,
MCRIP1, SYNPO, ZRANB2, MSRA, ATAD3A, GCKR, ARHGAP35, SORBS1, SLC25A13, UPB1, DNAJA2, SPTBN2, AKR1A1, TIMM8A, SLC39A11, LGMN, CALML4, SUOX, SLC25A3, HAL, ACADM, PDLIM2, SMIM1, PHKA2, ECHDC2,
CYP4F11, PACSIN3, PCTP, PMPCA, ACMSD, AADAT, PHKG2, AOX1, MIX23, ALDH2, SLC38A10, SCP2, PFKFB1, RNF14, SDHAF3, MIER1, CHDH, FAM162A, PEBP1, TEX264, ASGR1, HSPB1, FBP1, PLG, HACL2,
CIRBP, CYP4F2, AIMP2, CES1, ATP5PF, MVK, RPLP2, SLC37A4, GRHPR, ANO1, AGFG2, NSUN6, HSD17B13, AHCYL1, CTH, CYP1A2, NDRG1, GATM, ALDH3A2, SUCLG1, MARVELD2, SDE2, RXRA, NDUFC1, NT5E,
PALM3, FLYWCH2, FBP2, MAP7, RBKS, SGK2, TBL1X, CYP4A11, TTPAL, CNOT12, APOA5, SLC2A9, ANGPTL3, SF3B2, BORCS5, VASP, ISOC1, HAAO, C3, LMO7, CFL2, SLK, HYPK, MTSS2, EIF4E3,
ACOT2, COX6B1, CFDP1, PHYH, SLC25A15, MAT1A, PCNP, PCDH1, ABCB11, RCN1, TOR1AIP2, ETFDH, SLC27A2, FABP1, MAOB, EARS2, RHOB, NDUFA7, GPT, UCHL3, KNG1, KNTC1, ALDH6A1, SERPINA7, AKR1C4,
OS9, NUBP1, CYP2E1, RPL37A, NUP153, ATPAF2, PEA15, GDA, IDH2, AMPD2, PRDX6, SULT1B1, AKR1C3, COXFA4, PLIN1, TBCA, F2, EIF1B, AGMAT, TECR, KIAA1671, ETFB, GCDH, HAO2, GRPEL1,
CYP4F12, ZKSCAN1, ENPP1, DDC, PSD3, PIK3CA, NDUFAF5, SPAG9, BCO2, SDF4, PAN2, KLKB1, GALK1, AGMO, DHTKD1, CCDC25, THRAP3, TBCEL, BLTP1, PPHLN1, UGT2B7, ECI2, EIF4B, PRKAB2, EPHX1,
NHLRC2, NAGA, MGMT, HSPA1L, PLAAT3, CNPY4, REPS2, TIMM8B, OSBP, ADH1A, RALGPS2, IQGAP2, SLCO2B1, FDFT1, NUDT7, ADH5, SCAF11, NOMO1, AKR7A3, FAF2, XDH, GORASP2, TTC38, NDUFS6, MIA3,
ABHD14B, CDA, ENTPD5, TMOD1, RMDN2, AP2S1, LSR, AFMID, TBL1Y, PLPBP, ALDH1L1, VPS13D, TMEM126A, COQ6, PDXDC2P, LACTB, ACADSB, DHRS1, MPC2, UGT1A7, SULT1A1, UROC1, PCK2, SERPINF2, ZHX3,
SLC22A25, IMPACT, SLC2A2, RILP, EVA1A, FTCD, FRK, ATP5PD, UGT2B17, UQCRC1, MRM3, AADAC, DNAJC25-GNG10, GPD1, NT5DC1, PPL, PPFIBP1, ACP6, EPHX2, CNN1, FAM114A2, ALKBH7, GPALPP1, ANKRD28, CTAGE15,
EIF1, FAAH, SLCO1B7, FHIP1B, BCAP29, FN3K, MRPL54, MOCS3, EIF3J, FKBP2, NSFL1C, FAM177A1, RSRC2, HDGF, SEPSECS, RPLP1, UBAP2L, HPR, VPS25, TINAGL1, FDX1, SLC25A20, G3BP1, FAM185A, CLCC1,
MIA2, SULT2A1, ST6GAL1, CTNND1, SIRT3, ACSS3, GIPC2, SLC31A1, ACAD8, PPM1K, PEX5, SELENOK, APOH, BHMT2, UBE2L3, ORM2, CISD1, PHYHD1, HADHA, PNN, P4HB, NGEF, MARCKSL1, CLINT1, GNE,
PECR, GPX4, NOMO3, ALAD, MAT2B, PID1, LRMDA, REEP6, ADK, CDV3, PTMS, NRBF2, LSM14A, FAHD1, KHK, PLIN4, SPRYD4, GSTO1, HIGD2B, TBC1D17, COQ8A, MTFP1, COQ9, RAP1A, PIR,
PLIN5, SMOC1, C1R, ATAD1, ACSF2, OXLD1, NLN, EIF4G1, PROC, SNRPC, SACK1H, NOL3, PEX1, ATXN2L, GALE, ACOT4, ZNF428, PGM1, ACSM2A, NHP2, COA4, SEC13, TBL2, UGDH, CBR1,
HBA1, D2HGDH, GPAM, LARP4, PRKAB1, NEDD4, SNTB1, RBM10, GCLC, DNAJA1, NUCB1, CLU, COQ5, PSG7, NLRX1, BCKDHA, COX5B, CEACAM5, CTAGE8, PTGR2, ACOX2, ARPC1A, F11, COBLL1, SEC14L4,
RBX1, COMT, SARDH, TXNRD2, CES1P1, SLC38A3, L2HGDH, SLC4A1AP, TIMM9, SCYL1, ACOT1, EI24, FDPS, MPI, GSTA5, STEAP3, ST3GAL6, QPRT, MBL2, ACBD5, SULT1A2, ASPA, TACO1, DHRS3, BTD,
COA6, ATPAF1, C1RL, DCXR, SELENOO, UQCR11, SLC16A7, PMVK, DECR2, STBD1, PPP6R2, GLRX5, EIF4A2, ABCA6, PRDX3, LSM3, ALG13, ACOT12, DCAF6, PSG9, TPT1, DBNL, PLXNB1, MCC, TRMT10C,
HADH, BCKDHB, PSG1, NBEAL1, EIF1AX, GGCX, NOL10, GATC, DDI2, LASP1, IK, ACY3, SPATS2L, SERBP1, SCLY, DNAJC25, GNPNAT1, LARP1B, ALDH5A1, PLEKHA5, RABEPK, SLCO1B1, CD99, IL1RN, FNDC3A,
ETFA, CLPX, MMAA, DSP, HSDL2, CAST, UGT1A6, SLC38A4, HNF4A, CRYL1, GPT2, AMACR, PRG4, GON7, SCYL3, CBX5, GFM2, WASHC2C, GLYCTK, CHP1, LIME1, GAB1, EHBP1, BDH1, BCKDK,
PGLYRP2, BAG4, PSMA3, AGFG1, MINDY1, ACACB, SPR, TARS2, PPP2R1B, NAMPT, TPD52, GLS2, RABL3, CGNL1, UGT1A5, RPL37AP8, SULT1E1, SLC22A10, SLC22A7, ATG16L1, AKR7L, NDUFAB1, SMAD4, CEACAM6, ABHD2,
FAM114A1, RBM47, HIGD2A, STAM2, AKR1C2, SEC14L2, NADK2, C4B, KIF1C, ANG, KANK1, MT-CO3, CIDEB, CADM1, PRKAR2A, ALDOB, SKP1, DIAPH2, AS3MT, NUDT8, PGAM1, NAP1L4, KIAA1217, IARS2, GLYAT,
OGDHL, PDXK, MTDH, PIPOX, ECHDC3, ECHDC1, RWDD4, CRAT, MCCC2
